Organism: Homo sapiens
Source: GenCC gene-disease validity submissions

Genes (1):
- GUCY2D (guanylate cyclase 2D, retinal): strong (autosomal recessive, Labcorp Genetics (formerly Invitae)) PMID:29559409

Disease: night blindness, congenital stationary, type1i
Identifier: MONDO:0032811
